Organism: Bos taurus
Source: Gene Ontology annotations
Aspect: biological process
Evidence codes: IBA biological aspect of ancestor; IDA direct assay; IEA electronic annotation; ISS sequence or structural similarity

Genes annotated directly (8):
- APOA1 (apolipoprotein A1): involved in, IEA; IBA
- APOA4 (apolipoprotein A4): involved in, IBA; IEA
- APOE (apolipoprotein E): involved in, IBA; IEA
- CYP11A1 (cytochrome P450 family 11 subfamily A member 1): involved in, IDA PMID:14657394; IBA; IEA
- FDX1 (ferredoxin 1): involved in, ISS; IEA
- GBA1 (glucosylceramidase beta 1): involved in, IEA; ISS
- SCAP (SREBF chaperone): involved in, ISS; IEA
- SOAT2 (sterol O-acyltransferase 2): involved in, IBA; IEA

Genes annotated directly: involved in, IEA (17):
- TSKU (tsukushi, small leucine rich proteoglycan)
- STAR (steroidogenic acute regulatory protein)
- CLN8 (CLN8 transmembrane ER and ERGIC protein)
- LCAT (lecithin-cholesterol acyltransferase)
- SQLE (squalene epoxidase)
- EBP (EBP cholestenol delta-isomerase)
- SREBF1 (sterol regulatory element binding transcription factor 1)
- ABCA5 (ATP binding cassette subfamily A member 5)
- ABCA1 (ATP binding cassette subfamily A member 1)
- FDXR (ferredoxin reductase)
- PIP4P1 (phosphatidylinositol-4,5-bisphosphate 4-phosphatase 1)
- APOB (apolipoprotein B)
- ERLIN2 (ER lipid raft associated 2)
- ABCG1 (ATP binding cassette subfamily G member 1)
- LIPE (lipase E, hormone sensitive type)
- ERLIN1 (ER lipid raft associated 1)
- GBA2 (glucosylceramidase beta 2)

Genes annotated directly: involved in, IBA (5):
- NSDHL (NAD(P) dependent steroid dehydrogenase-like)
- CYP27A1 (cytochrome P450 family 27 subfamily A member 1)
- F1MU47
- LOC787628 (cytochrome P450 11B1, mitochondrial)
- CYP11B1 (cytochrome P450, subfamily XI B, polypeptide 1)

Further genes annotated to more specific terms (17):
CYP46A1 LBR DHCR24 FDPS MVD CYP7A1 G6PD DHCR7 INSIG1 ARV1 TM7SF2 PMVK LSS FDFT1 MVK INSIG2 HMGCR

GO term: cholesterol metabolic process
The chemical reactions and pathways involving cholesterol, cholest-5-en-3 beta-ol, the principal sterol of vertebrates and the precursor of many steroids, including bile acids and steroid hormones. It is a component of the plasma membrane lipid bilayer and of plasma lipoproteins and can be found in all animal tissues.
Identifier: GO:0008203
Synonyms: cholesterol metabolism
Parent terms: is a sterol metabolic process; is a secondary alcohol metabolic process
Child terms with annotated genes: cholesterol biosynthetic process (17); cholesterol catabolic process (3)
